Organism: Homo sapiens
Source: ChEA3 tissue library, heart
Content: genes co-expressed with the factor in samples of this tissue

Co-expressed genes (300):
ZNF761, ZNF28, KNOP1, ZNF845, WRN, TTF2, ZNF273, MYCL, E2F5, ZNF701, XKR7, EDRF1, ARSL, TAF1A, ZNF613, ANKEF1, WDR89, CFAP91, ZNF702P, CHST6, ZNF600, ZBTB35, ZNF232, DHX57, C21orf91,
GNPNAT1, ZNF625, STXBP4, SGO1, ZNF876P, ZNF286A, MAL2, RNF2, DTNB, HAUS2, TMEM132B, CENPV, CCDC18, SLC37A4, CEP152, PGA5, COCH, API5, ZC3H12B, CDC14A, RP11-244E17.1, ZNF578, ZNF649, RBM47, ACVR2A,
OIP5, YAP1, HSPA14, ZNF614, ZNF816, FAM86DP, KIF27, ZNF322, DONSON, MTERF1, CCNF, USP3, ERCC8, HNRNPU, BEND3, ZNF519, ZNF286B, TUBBP5, ALOX12P2, RASGRP1, ZDHHC20, NOS2, C5orf34, OR7E12P, VSIG10,
ZNF778, BMS1, CREB1, MIER3, EBPL, RP11-15H20.8, CHRNA5, DNAH14, TRIM17, CPSF1P1, ABRAXAS1, MYB, MED6, PARG, ASXL3, PRIM2, FAM86B1, PGA3, CNOT10, SUZ12P1, FGF10, OBI1, RIPK4, USP10, ZNF549,
BCR, MACC1, ZNF551, SCG3, SASS6, SYNE4, ALG10, RP11-113C12.4, RAB40A, PRKX, ENPP7P2, CLVS2, EAF1, NARS2, ZMYM4, HAUS6, MCM9, LRRC8B, KCTD14, POLR1E, GLYATL1, SLC25A15, ZKSCAN2, ANKRD18CP, ZKSCAN7,
NOL10, DFFA, LEMD1, IPO5P1, DNA2, FAR2, GRPR, RCAN3, CLUHP3, ZNF737, SLC18A2, RPP38, FABP7, CENPN, GLUD2, ZSCAN12, BAALC, TCTN2, STRBP, SLC35A3, USP6NL, HELLS, ZNF608, THAP9, CSNK2A1,
ZNF321P, ZNF256, SNX10, ZNF718, TMEM260, ZNF518A, GPATCH2L, LRRC9, UNC119B, BTBD3, LRRC37A9P, RBM4B, B4GALT6, H2BC9, WDR70, NVL, CTD-2116N17.1, CSNK1G1, PPAT, FAM149B1, SYT16, EIF4B, TJP3, KHDRBS2, VENTX,
ZNF154, TULP4, IFT70B, HLA-DPB2, H2BC12, ZNF786, NBPF12, LRRC37BP1, CASP8AP2, WWOX, BRI3BP, FAM86B3P, SPIN4, NANP, ZNF43, RSRC1, SAMD3, GRTP1, NBPF1, DET1, LRRC37B, CCNC, TAOK1, OVOS2P, NCAPD3,
SUGT1, CHMP1B2P, TIAM2, PHLPP2, CFAP92, RP11-1023L17.1, SIAH1, MSH6, NBPF3, ZNF850, ZNF140, ZNF267, PDP2, AC007875.2, SMAD1, RP11-226E21.4, TTC5, DCP1A, JRK, BPHL, NCAPG, TMC7, METTL6, CCDC148, LSM11,
RP11-255H23.2, RAB39A, SALL4, MCPH1, HDX, BICD1, CRISPLD1, THUMPD3, IQCH, STX6, ZIK1, DNAAF4, EIF2S3, PARGP1, NSUN3, ZCCHC7, TSGA10IP, GRM3, GUSBP2, GPN1, PDXDC1, RCL1, RP11-465B22.3, DGCR5, CTD-2331H12.8,
HAUS5, ZNF19, ZYG11A, RP13-726E6.2, UBE2Q2P2, ZNF462, EXO5, ZNF137P, ING5, CCDC150P1, SHQ1, APOBEC3F, OCLN, RP11-98J23.2, HLA-L, NUP205, WNT3, SLITRK5, CIBAR1, ABCC6P1, EIF2AK3, SLC35F4, NFATC3, WDHD1, ATP6AP1L,
BICDL2, ROCK1, ZSCAN32, IFT70A, DMXL2, PRR4, DTWD1, ZNF829, ANOS2P, ZC3H10, ZNF107, ZNF836, TMEM254, PGA4, WNK3, B3GALT5, KDM4D, FAM227A, NKD1, ATP6V0D2, RP11-308D16.2, TRPV6, CAPN9, IQANK1, POLD3

Transcription factor: ZNF525 (zinc finger protein 525)
